Gene list: Leukoplakia
Species: Homo sapiens
Database: Enrichr library GeDiPNet 2023
Set type: genes associated with a disease
Resource: http://gedipnet.bicnirrh.res.in/

Genes (25):
ACD, CTC1, CTTN, DKC1, GJB2, GJB6, KRT14, KRT16, KRT17, KRT4, KRT5, KRT6A, KRT6B, MEFV, NHP2, NOP10, PARN, PTGS2, RHBDF2, RTEL1, TERC, TERT, TINF2, USB1, WRAP53
